lymphocyte migration into lymphoid organs
Homo sapiens, miEAA, miRPathDB GO Biological process mature

microRNAs (3):
hsa-miR-199a-5p, hsa-miR-21-5p, hsa-miR-27b-3p
